Organism: Homo sapiens
Source: Harmonizome dataset HMDB Metabolites of Enzymes
Set type: metabolite
Association: protein-metabolite associations by manual literature curation
Measurement: association by literature curation

Genes (34):
MGLL PNLIPRP2 APOA5 APOE MTTP APOA1 CPT2 APOB MOGAT3 PLB1 LIPG LPL PNPLA4 PNLIP PNPLA3 LIPA APOA4 CEL DGAT1 LIPC CD36 MOGAT1 CPT1B PNLIPRP1 CETP
CPT1A LIPF P4HB MOGAT2 LIPE APOC3 DGAT2 CES1 SLC27A1

Gene set: TG(18:1(11Z)/20:1(11Z)/22:5(4Z,7Z,10Z,13Z,16Z))
Link: http://www.hmdb.ca/metabolites/HMDB49316
